Organism: Homo sapiens
Source: miEAA, miRTarBase mature

microRNAs (1):
hsa-miR-26b-5p

microRNA set: POTEJ
